Gene group: Escrt-i complex (ESCRT-I)
Species: Drosophila melanogaster
Database: FlyBase gene groups
Identifier: FBgg0000101
Parent terms: subgroup of Endosomal sorting complexes required for transport (ESCRT)
Child terms with annotated genes: Escrt-i complex vps37a variant (ESCRT-IA) (4); Escrt-i complex vps37b variant (ESCRT-IB) (4)

Escrt-i complex vps37a variant (ESCRT-IA) (4):
Mvb12, TSG101, Vps28, Vsp37A

Escrt-i complex vps37b variant (ESCRT-IB) (4):
- TSG101 (Tumor susceptibility gene 101)
- Mvb12 (Multivesicular body subunit 12)
- Vps37B (Vacuolar protein sorting 37B)
- Vps28 (Vacuolar protein sorting 28)
